Organism: Homo sapiens
Source: GenCC gene-disease validity submissions

Genes (1):
- RAB3GAP2 (RAB3 GTPase activating non-catalytic protein subunit 2): supportive (autosomal recessive, Orphanet) PMID:24482476

Disease: autosomal recessive spastic paraplegia type 69
Identifier: MONDO:0018421
